Organism: Xenopus laevis
Source: Gene Ontology annotations
Aspect: biological process
Evidence codes: ISS sequence or structural similarity

Genes annotated directly (1):
- app.L (amyloid beta precursor protein L homeolog): acts upstream of or within, ISS

GO term: neuron remodeling
The developmentally regulated remodeling of neuronal projections such as pruning to eliminate the extra dendrites and axons projections set up in early stages of nervous system development.
Identifier: GO:0016322
Synonyms: neuron remodelling; neuronal remodeling
Parent terms: is a neuron maturation
